# bacterial-type flagellum basal body, distal rod, P ring

Organism: Escherichia coli K-12
Source: Gene Ontology annotations
Aspect: cellular component
Evidence codes: IBA biological aspect of ancestor; IEA electronic annotation; IMP mutant phenotype

One of the rings of the bacterial-type flagellar basal body; anchors the basal body to the peptidoglycan layer.

Genes annotated directly (1):
- flgI (flagellar P-ring protein): is active in, IBA | located in, IMP PMID:3549690; IEA

Identifier: GO:0009428
Synonyms: flagellin-based flagellum basal body, distal rod, P ring
Parent terms: is a cellular anatomical structure; part of bacterial-type flagellum basal body, distal rod
